abnormal scala vestibuli morphology
Mus musculus, Mouse Genome Informatics, Mammalian Phenotype annotations of single-gene genotypes

any structural anomaly of the division of the spiral canal of the cochlea lying on the apical side of the spiral lamina and vestibular membrane

Identifier: MP:0003168
Synonyms: abnormal perilymphatic space; abnormal vestibular canal; abnormal vestibular chamber
Parent terms: is a abnormal cochlea morphology

Genes whose perturbation gives this phenotype (6):
- Dlx5 (distal-less homeobox 5): Dlx5<tm1Jlr>/Dlx5<tm1Jlr> PMID:10433912
- Fgf3 (fibroblast growth factor 3): Fgf3<tm1.1Sms>/Fgf3<tm1.1Sms> PMID:17855431
- hml: hml/hml PMID:21179397
- Hoxa2 (homeobox A2): Hoxa2<tm1Ipc>/Hoxa2<tm1Ipc> PMID:7903601
- mix: mix/mix<+> PMID:11718241
- Tgfb2 (transforming growth factor, beta 2): Tgfb2<tm1Doe>/Tgfb2<tm1Doe> PMID:9217007
